Organism: Homo sapiens
Source: ChEA3 tissue library, innate immunity
Content: genes co-expressed with the factor in samples of this tissue

Co-expressed genes (300):
HSP90B2P, PIWIL2, LIN52, HSPD1P1, GRIN2C, DNAJA1P3, GET4, BEST2, PCDH11Y, EIF4BP7, RP11-39C10.1, RP11-35N6.6, RP11-334L9.1, HSP90AB3P, RPSAP44, PABPC3, NPY1R, MRPS31P2, TRIM75, TAF3, FNDC7, NOP56P3, RPL5P8, MYH2, NPC1L1,
TUBB8, DHX9P1, ATAD5, SPDYA, GRTP1, GOLGA6A, ANKRD31, WASHC2A, PCDH19, PTP4A2P1, RP11-278C7.1, EPCAM, HMGB1P20, SNAPC1, WNT11, TNFRSF10D, SLC5A5, TRIM64, HSPA4, HSP90AA6P, NPIPB9, IRS4, HRK, DDX4, SYDE2,
TRIM64EP, TPTE2, NUTM2F, HNRNPCP1, NAALAD2, GHC-602D8.2, HSFY3P, SLC25A52, ATF4P4, OPN4, RP11-2C24.5, CRX, RP11-104H15.12, SUPV3L1, SOST, FOXN3P1, LGR5, HINFP, AK9, CFAP53, EIF4A1P10, CFAP20, CREBRF, ELOVL4, BAAT,
NPM1P39, NPIPB7, RPL17P20, ACTBP11, IL31, GOLGA6B, AC022182.2, TINCR, ZKSCAN8P2, RPS6P20, ZNF850, RPS15AP36, HSP90AB2P, ODAD3, CTC-512J14.7, CTD-2369P2.10, OOSP1, GAGE10, CCNQP3, COX11P1, CD160, SSXP10, HSPD1P2, ANKRD26P1, MRPS15P1,
TVP23C, PPM1D, SNX31, RPLP0P6, MKRN3, HSD11B2, EEF1GP3, MYH1, CTD-2666L21.1, HOXC13, RSPH10B, CTC-398G3.2, C1orf116, SRD5A2, PLA2G12B, ZNF724, CEP162, WASHC2C, HNRNPH1P3, YTHDF3, TEKT1, ENTPD3, UCP1, HNRNPA1L3, DNAJA1,
CDKL4, KRTAP5-1, CTRB2, UBBP4, OIT3, PAPOLB, CSNK1A1L, POU1F1, RPL23AP80, RP11-12A20.7, OVOL3, AC010731.4, TPRX2, NOL9, AFMID, PLPP2, EEF1A1P38, RP11-138H8.4, PARD6G, KRT18P17, TUFT1, GAPDHP44, SLC25A31, OR6E1P, FHL2,
HAO2, TTC41P, NACA4P, ATG10, SLC25A20P1, RPL24P4, MTRNR2L3, CTB-134H23.2, RPSAP11, NPAS4, SBNO1, COLEC11, POLR2A, SLC16A4, ZNF721, MAGEA6, RPSAP53, AP000648.6, RP1-91J24.1, VDAC1P11, EEF1A1P10, GPRC5C, RPS4XP6, RP11-864N7.2, BHLHA15,
KRT8P11, BCRP3, RP11-730G20.2, PKD1L3, ZFR2, RP3-486I3.4, HSP90AA2P, RPS23P4, RP11-358N4.6, ZRANB3, RPL4P4, RP11-313I2.6, B3GNT4, EEF1A1P15, EEF1A1P7, AC068137.13, ATF4P3, HYPK, NPIPB6, RPL34P33, INTS2, NACA3P, RP11-386I23.1, RPSAP52, RP11-574M7.2,
MEIOC, C2orf66, CTD-2122P11.1, AC125238.2, RP11-42O15.2, RP11-313E4.1, UBBP1, RP11-446E9.1, RFC3P1, LA16C-3G11.7, PYGM, USHBP1, GAPDHP63, RP11-613H2.2, PCF11, UTP11, PDZD2, EEF1A1P17, UBE2NL, TCP1P1, GTF2IRD2, RP11-488L18.1, PTBP1P, RP11-126D17.1, ACTG1P21,
GAPDHP65, OLFM5P, ZBTB11, BPTF, RP11-558O12.1, AFF4, TUBB2BP1, RP11-447H19.1, TRUB2, RP11-296A18.5, RP11-163G10.2, RP11-824M15.3, RPS4XP17, OPALIN, KRT18P4, MYL6P2, BZW1P1, HNRNPA1P43, LMTK2, RPSAP31, RP6-204F4.2, SFN, PTMAP2, RPL18P13, RPS3AP22,
DNAH10, RP11-307I14.2, AC018738.2, EEF1A1P16, ZNF626, CCT4P1, MAP3K19, RP1-136J15.5, GPN2, HNRNPA1P18, AC005795.1, KIF4B, RMND5A, PDE4C, DADB-110M10.7, XXBAC-BPG32J3.19, RPL5P24, HOOK1, LVRN, RP11-142L4.3, RRP7BP, RP11-69M1.4, RP11-343B5.1, SNIP1, GAL3ST1,
RPL4P3, NOAZFP, PKMP2, HSP90AB6P, RP11-829H16.2, ZNF486, RP11-388B24.4, POTEKP, CTC-260E6.2, RP11-204K16.1, DAMA-236L13.19, VN1R13P, AC009263.2, RP11-543B16.2, PTP4A1P2, OR5AU1, EIF4BP6, FHDC1, CENPL, ACTN4P1, PKLR, ESX1, VTI1BP1, PRDX3P2, RP11-481K9.4

Transcription factor: ZNF90 (zinc finger protein 90)
